# nerve growth factor production

Organism: Gallus gallus
Source: Gene Ontology annotations
Aspect: biological process
Evidence codes: IEA electronic annotation

The appearance of nerve growth factor (NGF) due to biosynthesis or secretion by cells in a neuron's target field, resulting in an increase in its intracellular or extracellular levels.

Genes annotated directly (2):
- FURIN (furin, paired basic amino acid cleaving enzyme): involved in, IEA
- PCSK6 (proprotein convertase subtilisin/kexin type 6): involved in, IEA

Identifier: GO:0032902
Synonyms: beta-nerve growth factor production; NGF production
Parent terms: is a neurotrophin production
